Gene list: atr
Organism: Homo sapiens
Source: Harmonizome dataset Phosphosite Textmining Biological Term Annotations
Set type: biological term
Association: protein-biological term associations by occurrence of biological term in abstracts of publications describing phosphosite on protein
Measurement: association by text-mining
ATR serine/threonine kinase. The protein encoded by this gene belongs the PI3/PI4-kinase family, and is most closely related to ATM, a protein kinase encoded by the gene mutated in ataxia telangiectasia. This protein and ATM share similarity with Schizosaccharomyces pombe rad3, a cell cycle checkpoint gene required for cell cycle arrest and DNA damage repair in response to DNA damage. This kinase has been shown to phosphorylate checkpoint kinase CHK1, checkpoint proteins RAD17, and RAD9, as well as tumor suppressor protein BRCA1. Mutations of this gene are associated with Seckel syndrome. An alternatively spliced transcript variant of this gene has been reported, however, its full length nature is not known. Transcript variants utilizing alternative polyA sites exist. [provided by RefSeq, Jul 2008] (NCBI Entrez Gene Database, 545)

Genes (70):
AKT1, ATM, ATR, ATRIP, BLM, BRCA1, CBX1, CCNB1, CCND1, CDC25A, CDC25C, CDK1, CDK2, CDKN1A, CDKN2A, CEP164, CHEK1, CHEK2, CLSPN, CREB1, DBF4, DCLRE1C, E2F1, EIF4EBP1, FANCA,
FANCD2, FUS, H2AX, H3C1, HNRNPU, HORMAD1, HORMAD2, HSPB1, KMT2A, MAPK1, MAPK3, MCM2, MCM3, MDM2, MDM4, MRE11, NBN, NPM1, POLH, POLR2A, PPM1G, PRKDC, RAD17, RAD9A, RASSF1,
RB1, RBBP8, RELA, RPA2, SMARCAL1, SMC1A, SP1, STK11, SYN1, THRAP3, TICRR, TOPBP1, TP53, TTC5, VAMP2, VCP, VIM, WRN, XPA, XRCC3
